Organism: Homo sapiens
Source: miEAA, GO Annotations indirect mature

microRNAs (56):
hsa-let-7c-5p, hsa-miR-103a-2-5p, hsa-miR-106b-5p, hsa-miR-1200, hsa-miR-122-5p, hsa-miR-1236-3p, hsa-miR-1238-3p, hsa-miR-1305, hsa-miR-134-5p, hsa-miR-17-5p, hsa-miR-204-5p, hsa-miR-20a-5p, hsa-miR-20b-5p, hsa-miR-211-5p, hsa-miR-2276-5p, hsa-miR-2277-3p, hsa-miR-26b-5p, hsa-miR-3118, hsa-miR-3124-3p, hsa-miR-3164, hsa-miR-3194-5p, hsa-miR-32-5p, hsa-miR-3660, hsa-miR-378a-5p, hsa-miR-3943,
hsa-miR-4287, hsa-miR-4313, hsa-miR-4438, hsa-miR-4469, hsa-miR-4501, hsa-miR-4526, hsa-miR-4685-3p, hsa-miR-4691-5p, hsa-miR-4778-3p, hsa-miR-519d-3p, hsa-miR-520h, hsa-miR-5586-5p, hsa-miR-642a-5p, hsa-miR-6512-3p, hsa-miR-670-3p, hsa-miR-6720-5p, hsa-miR-6749-3p, hsa-miR-6792-3p, hsa-miR-6801-3p, hsa-miR-6810-3p, hsa-miR-6815-3p, hsa-miR-6820-3p, hsa-miR-6832-3p, hsa-miR-6858-3p, hsa-miR-6875-3p,
hsa-miR-6892-3p, hsa-miR-8066, hsa-miR-877-3p, hsa-miR-92a-3p, hsa-miR-92b-3p, hsa-miR-93-5p

microRNA set: type I activin receptor binding (GO:0070698)
